Gene set: Oliver syndrome
Species: Homo sapiens
Database: Enrichr library Rare Diseases GeneRIF ARCHS4 Predictions
Set type: genes associated with a disease
Resource: https://www.ncbi.nlm.nih.gov/gene/about-generif

Genes (200):
ABCC1 ACIN1 ACTR2 ADAR ADCY7 AHNAK AKAP13 ANAPC2 ANXA11 AP5B1 ARAP1 ARHGAP27 ARHGEF11 ARHGEF2 ATXN2L ATXN7L3 BAZ2A BCL3 BCL6 BLTP2 CABIN1 CCR1 CD93 CEBPB CFLAR
CHST15 CIC CICP14 CLCN7 CSF2RB CSNK1G2 CTSS CYBB CYTH1 DDX17 DENND4B DENND5A DNM2 DYSF EFHD2 EHBP1L1 ELF4 ELL EMILIN2 EML3 EP300 FAM120A FBRS FCGR2C FGR
FLNA FMNL1 FMNL3 FOSL2 FURIN GAA GAK GNAI2 GNS GRK2 GRN H6PD HCK HDAC7 HELZ2 HK3 HTT HUWE1 IGF2R IL13RA1 IL17RA IL4R INPPL1 IQGAP1 ISY1-RAB43
ITGAM ITGAX KDM2A KDM5C KDM6B KHNYN KLF13 KMT2B LAMP1 LENG8 LILRB2 LILRB3 LRP1 LRP10 LYN MACF1 MAN2B1 MAP3K3 MAPKAPK2 MCL1 MGAT1 MGRN1 MINK1 MLLT6 MPEG1
MPRIP MSN MYH9 MYO9B N4BP1 NADK NBEAL2 NCF2 NCOR2 NFKB2 NIBAN1 NLRC5 NOD2 NOP9 NOTCH2 NUMA1 OGFR OGFRL1 OSCAR PACSIN2 PARP14 PBX2 PCNX1 PHRF1 PICALM
PIK3R5 PILRA PLCB2 PLEKHM2 PLEKHO2 PLXND1 PPP1R12C PPP1R18 PPP1R9B PREX1 PRKCD PRRC2A PTPRJ RAB35 RAPGEF1 REXO1 RNF169 RNF19B RNF213 RXRA SBF1 SBNO2 SEC16A SEPTIN9 SETD1B
SIGLEC9 SIRPA SKI SLC6A6 SMCR8 SMG1 SP1 SPI1 SRCAP SRRM2 SSH2 STAT6 SUN2 SUPT6H SYMPK TAOK2 TBC1D2B TCIRG1 TECPR2 TEP1 TGFB1 TGOLN2 THEMIS2 TLN1 TLR2
TLR4 TLR8 TMEM127 TNFAIP2 TNFRSF1B TNIP1 TNRC18 TRAPPC10 TRIM25 TRIP12 TRRAP TYK2 TYMP UBR4 UPF1 VASP WDR26 WDR81 WDTC1 WNK1 XPO6 ZDHHC5 ZNF592 ZNF710 ZSWIM8
